# THAP10 (THAP domain containing 10)

Organism: Homo sapiens
Source: ChEA3 tissue library, other lower GI
Content: genes co-expressed with the factor in samples of this tissue

Co-expressed genes (300):
MCTS2, GTF2IP23, SGPP1, ELOVL4, UBLCP1, RP11-173M1.5, C1D, C4orf46, MZT1, RP11-255H23.5, MBLAC2, PCNP, RP11-242D8.2, OSTCP1, SMIM17, RP11-686D22.3, RP11-258C19.4, TSLIG3B, MSH4, RP11-611L7.2, POPDC3, UBE2E1, RP11-478C6.6, AC073415.2, RP3-468K18.6,
RP11-562I5.2, VN1R81P, RP11-724O16.1, RANP4, ZNF391, RAB6C, KBTBD7, VPS26A, RIMOC1, RP13-210D15.8, DCD, RP11-390G14.1, FOXD4L5, CCDC110, NXT2, GNRH1, FGF8, CTD-2623N2.3, RP11-326C3.16, AC069282.6, RP11-458F8.1, RP11-562I5.1, RLIG1, MTPN, MATN3,
BMS1P16, RUMY4, ZBTB6, RP11-110I1.5, DUS4L, ZNF726, PPP6C, MT-ATP8, RP11-603J24.9, UBE2K, ZNF670, ARL6, VN1R83P, TMEM263, TIPRL, UBE2FP3, OCLM, CATSPERE, CDH10, PCGF6, ZNF449, DYNLT2, TRIM60P18, OR10AE1P, RP11-397J20.1,
DPY19L2P4, MSTN, CTD-2561J22.2, RUMY2, RP11-598P20.3, RP11-517P14.7, GOLGA8CP, ERVFRD-3, AP000295.9, THAP1, TEX30, RP1-7G5.5, C2orf66, ZNF729, RP11-210N13.1, SEC63, ARL13A, RP11-463D19.2, TAS2R10, CTC-471J1.10, PRPS1P2, BBS10, ZNF878, NOXRED1, AC008746.5,
CTD-2062F14.2, RP11-585F1.6, SLC25A36P1, POLR2KP1, C18orf54, FCF1P2, SPIN4, AC026369.1, RAB5A, PATE2, RP11-30L15.4, RRM2B, MTATP6P26, MED21, GORAB, ANP32E, ZNF285BP, PJVK, PDC, RP11-1365D11.1, LRRIQ3, ZNF849P, SIKE1, SPATA2P1, DENR,
CBLL1, RAD23B, TMED10, NAP1L5, BCAS2, LRRC39, SCML2P2, DORIP1, NHS, UFM1, IFT80, RP11-454L9.2, AC008914.1, RP11-410L14.1, AC087350.1, EIF1AX, SPATA31H1, YWHAZP4, MAP10, OOSP1P2, SLC22A16, ACTR2, PTGES3, AC079753.4, ZNF92,
MYBL1, CT55, DNAJC25-GNG10, COPS2, ZNF833P, FXR1, AL109927.1, ECEL1P2, CALM2P2, YAP1, TRA2A, GOLGA8J, RP11-678L1.1, BNIP3P17, TRMT13, LZTFL1, TAF13, TMEFF1, GMNC, LAMP2, ZRANB2, LMAN1, ARL15, RP3-418A9.3, MSANTD3-TMEFF1,
CBFB, VBP1, PGBD1, VN1R42P, RFXAP, BMI1, MAGOH2P, ZFP69B, SNRPGP14, CTD-2542C24.14, JKAMP, CBX3P2, SYPL1, RP11-797H7.1, RP11-167N4.4, RP3-408N23.4, ZNF354A, DCAF17, TMEM267, RP11-382D8.3, INTS13, EPM2AIP1, BIVM, NME5, NIPSNAP3B,
RP4-800G7.3, MTND5P28, DSCC1, QKI, OPN1SW, SNRPGP15, RP11-379B18.1, AC011290.5, TRUB1, RP11-365F18.6, STYX, BBS12, AC005776.1, RP11-349G13.3, FBXL21P, RP11-420K14.3, CTD-3105H18.4, SPATA9, ELOCP19, ARL5AP3, HNRNPA3P12, RSL24D1P11, ZBTB33, ZNF732, MTND6P21,
SCRN3, RNF146, ANKRD13C, TMX3, AL138706.1, GTF2A1, NAP1L1, AK3P2, CTA-246H3.11, HMGB1, RBM24, RP11-728K20.1, SPCS3, IMPG1, CTAGE7P, AC018892.3, CGGBP1, RP11-38C17.1, ZNF572, EIF3EP1, SUMO2P19, CYCSP34, SOCS4, PURB, DCUN1D4,
TFB2M, NBEAP3, SYCP2, UFL1, PRTFDC1, BMS1P10, HAT1, SET, RP11-804F13.2, RUMY3, TMEM170B, RBM7, SAR1A, RP11-266L9.3, SCOC, RP11-814E24.3, OTUD6B, RBM11, KPNA3, NUCKS1, IGIP, CNTNAP3P1, FGFR1OP2, ZXDA, PCDHA3,
PAIP1P1, IPO7, HNRNPA3, KIAA1586, CCNJ, CTD-2124B8.2, B3GALNT1, VN1R108P, RP11-573M3.3, JRKL, RP11-521C10.1, AP1S2, MINAR1, PTGES3P2, UBE2Q2, ATP5PBP5, ZNF816-ZNF321P, HNRNPH1, GOLT1B, GTF2H2C_2, FANCB, ATG4C, C5orf24, RP11-574M7.1, C5orf58
